GO term: N-acetyllactosaminide alpha-2,3-sialyltransferase activity
Species: Gallus gallus
Database: Gene Ontology annotations
Description: Catalysis of the reaction: a beta-D-galactosyl-(1->4)-N-acetyl-beta-D-glucosaminyl derivative + CMP-N-acetyl-beta-neuraminate = an N-acetyl-alpha-neuraminyl-(2->3)-beta-D-galactosyl-(1->4)-N-acetyl-beta-D-glucosaminyl derivative + CMP + H+.
Identifier: GO:0008118
Synonyms: N-acetyllactosaminide alpha-2,3-sialyltransferase
Parent terms: is a sialyltransferase activity
Aspect: molecular function
Evidence codes: IEA electronic annotation

Genes annotated directly (3):
- ST3GAL4 (ST3 beta-galactoside alpha-2,3-sialyltransferase 4): enables, IEA
- ST3GAL3 (ST3 beta-galactoside alpha-2,3-sialyltransferase 3): enables, IEA
- ST3GAL6 (ST3 beta-galactoside alpha-2,3-sialyltransferase 6): enables, IEA
